Gene set: CBY1
Species: Homo sapiens
Database: Harmonizome dataset Pathway Commons Protein-Protein Interactions
Description: chibby homolog 1 (Drosophila). Beta-catenin is a transcriptional activator and oncoprotein involved in the development of several cancers. The protein encoded by this gene interacts directly with the C-terminal region of beta-catenin, inhibiting oncogenic beta-catenin-mediated transcriptional activation by competing with transcription factors for binding to beta-catenin. Two transcript variants encoding different isoforms have been found for this gene. [provided by RefSeq, Jul 2008] (NCBI Entrez Gene Database, 25776)
Link: http://www.ncbi.nlm.nih.gov/gene/25776
Set type: interacting protein
Association: protein-protein associations from low-throughput or high-throughput protein-protein interaction data
Measurement: association by data aggregation

Genes (11):
- AGTPBP1 (ATP/GTP binding carboxypeptidase 1)
- AKT1 (AKT serine/threonine kinase 1)
- AKT2 (AKT serine/threonine kinase 2)
- CDK6 (cyclin dependent kinase 6)
- CLU (clusterin)
- CTNNB1 (catenin beta 1)
- NBPF11 (NBPF member 11)
- NRF1 (nuclear respiratory factor 1)
- XPO1 (exportin 1)
- YWHAE (tyrosine 3-monooxygenase/tryptophan 5-monooxygenase activation protein epsilon)
- YWHAZ (tyrosine 3-monooxygenase/tryptophan 5-monooxygenase activation protein zeta)
